# cholecystokinin receptor activity

Organism: Rattus norvegicus
Source: Gene Ontology annotations
Aspect: molecular function
Evidence codes: IBA biological aspect of ancestor; IDA direct assay; IEA electronic annotation; ISO sequence orthology; TAS traceable author statement

Combining with cholecystokinin and transmitting the signal across the membrane by activating an associated G-protein to initiate a change in cell activity. Cholecystokinin can act as a neuropeptide or as a gastrointestinal hormone.

Genes annotated directly (2):
- Cckbr (cholecystokinin B receptor): enables, IBA; ISO
- Cckar (cholecystokinin A receptor): enables, TAS PMID:1528881; IDA PMID:18776046; IEA; IBA; 1 more

Identifier: GO:0004951
Synonyms: CCK receptor activity
Parent terms: is a G protein-coupled peptide receptor activity
